Compound: ESTRADIOL
Species: Homo sapiens
Database: Probes & Drugs

Targets (45):
- ABCB11 (ATP binding cassette subfamily B member 11): biochemical pActivity 4.14
- AKR1B1 (aldo-keto reductase family 1 member B): biochemical pActivity 4.62
- AKR1B10 (aldo-keto reductase family 1 member B10): biochemical pActivity 5.52
- ALDH1A1 (aldehyde dehydrogenase 1 family member A1): biochemical pActivity 4.42
- ALOX15 (arachidonate 15-lipoxygenase): biochemical pActivity 4.95
- AOX1 (aldehyde oxidase 1): biochemical pActivity 6.58
- AR (androgen receptor): biochemical pActivity 7.65
- BECN1 (beclin 1): binding agent
- BLM (BLM RecQ like helicase): biochemical pActivity 7.65
- CACNA1C (calcium voltage-gated channel subunit alpha1 C): cellular pActivity 4.3
- CHRNA4 (cholinergic receptor nicotinic alpha 4 subunit): binding agent
- CYP1B1 (cytochrome P450 family 1 subfamily B member 1): biochemical pActivity 5.72
- CYP2B6 (cytochrome P450 family 2 subfamily B member 6): cellular pActivity 5.39
- CYP3A4 (cytochrome P450 family 3 subfamily A member 4): biochemical pActivity 6.0
- ESR1 (estrogen receptor 1): biochemical pActivity 9.22; cellular pActivity 9.64
- ESR2 (estrogen receptor 2): biochemical pActivity 9.22; cellular pActivity 9.64
- ESRRA (estrogen related receptor alpha): biochemical pActivity 8.23
- ESRRB (estrogen related receptor beta): biochemical pActivity 8.28; cellular pActivity 8.34
- GPBAR1 (G protein-coupled bile acid receptor 1): cellular pActivity 4.42
- GPER1 (G protein-coupled estrogen receptor 1): binding agent, agonist; biochemical pActivity 8.5; cellular pActivity 8.57
- HSD17B10 (hydroxysteroid 17-beta dehydrogenase 10): biochemical pActivity 4.6
- HTR2B (5-hydroxytryptamine receptor 2B): cellular pActivity 4.92
- KCNMA1 (potassium calcium-activated channel subfamily M alpha 1): activator; biochemical pActivity 5.6
- LMNA (lamin A/C): biochemical pActivity 5.28
- MAPT (microtubule associated protein tau): biochemical pActivity 5.2
- MT-ATP6 (mitochondrially encoded ATP synthase 6): inhibitor
- NR1I2 (nuclear receptor subfamily 1 group I member 2): binding agent, agonist
- NR3C1 (nuclear receptor subfamily 3 group C member 1): biochemical pActivity 5.35; cellular pActivity 4.55
- PGR (progesterone receptor): biochemical pActivity 4.93
- PMP22 (peripheral myelin protein 22): biochemical pActivity 4.17
- RECQL (RecQ like helicase): biochemical pActivity 4.5
- SERPINA6 (serpin family A member 6): biochemical pActivity 5.0
- SHBG (sex hormone binding globulin): biochemical pActivity 8.06
- SLC22A1 (solute carrier family 22 member 1): cellular pActivity 5.24
- SLC22A2 (solute carrier family 22 member 2): cellular pActivity 4.07
- SLC22A3 (solute carrier family 22 member 3): cellular pActivity 5.54
- SLC36A1 (solute carrier family 36 member 1): inhibitor; biochemical pActivity 5.1
- SLC6A3 (solute carrier family 6 member 3): biochemical pActivity 5.44; cellular pActivity 4.88
- SLC6A4 (solute carrier family 6 member 4): biochemical pActivity 6.95; cellular pActivity 5.11
- SLCO1A1: cellular pActivity 5.33
- SMN1 (survival of motor neuron 1, telomeric): biochemical pActivity 8.85
- SNCA (synuclein alpha): biochemical pActivity 4.22
- STS (steroid sulfatase): cellular pActivity 4.08
- SULT1A1 (sulfotransferase family 1A member 1): biochemical pActivity 5.78
- TSHR (thyroid stimulating hormone receptor): biochemical pActivity 4.4
